# absent fourth ventricle

Organism: Mus musculus
Source: Mouse Genome Informatics, Mammalian Phenotype annotations of single-gene genotypes

absence of the irregularly shaped cavity in the rhombencephalon, normally located between the medulla oblongata, the pons, and the isthmus in front, and the cerebellum behind; the fourth ventricle is continuous with the central canal of the cord below and with the cerebral aqueduct above, and through its lateral and median apertures it communicates with the subarachnoid space

Genes whose perturbation gives this phenotype (1):
- Kdm2b (lysine (K)-specific demethylase 2B): Kdm2b<tm1Nobu>/Kdm2b<tm1Nobu> PMID:21220025

Identifier: MP:0012678
Synonyms: absent 4th ventricle; absent IVth ventricle; absent rhombencephalic ventricle; absent ventricle of rhombencephalon; absent ventriculus quartus
Parent terms: is a abnormal fourth ventricle morphology
